GO term: negative regulation of mitochondrial calcium ion concentration
Species: Macaca mulatta
Database: Gene Ontology annotations
Description: Any process that decreases the concentration of calcium ions in mitochondria.
Identifier: GO:0051562
Synonyms: mitochondrial calcium ion concentration reduction; reduction of calcium ion concentration in mitochondria; reduction of calcium ion concentration in mitochondrion; reduction of mitochondrial calcium ion concentration
Parent terms: is a mitochondrial calcium ion homeostasis
Aspect: biological process
Evidence codes: IBA biological aspect of ancestor; IEA electronic annotation

Genes annotated directly (3):
- FATE1 (fetal and adult testis expressed 1): involved in, IBA; IEA
- LETM1 (leucine zipper and EF-hand containing transmembrane protein 1): involved in, IEA
- MICU2 (mitochondrial calcium uptake 2): involved in, IEA
